Organism: Caenorhabditis elegans
Source: Alliance of Genome Resources disease annotations
Evidence codes: IEA electronic annotation

Associated genes (1):
- algn-14 (UDP-N-acetylglucosamine transferase subunit ALG14): implicated via orthology, IEA based on ALG14 (Hsa)

Disease: congenital myasthenic syndrome 15
A congenital myasthenic syndrome characterized by onset of progressive fatigable proximal muscle weakness in childhood that has material basis in compound heterozygous mutation in the ALG14 gene on chromosome 1p21.
Identifier: DOID:0110658
Synonyms: CMS15; CMSWTA; congenital myasthenic syndrome 15 without tubular aggregates; congenital myasthenic syndrome without tubular aggregates
Parent terms: is a autosomal recessive disease; is a congenital myasthenic syndrome
